Organism: Schizosaccharomyces pombe
Source: PomBase single-locus phenotype annotations

Genes whose perturbation gives this phenotype (14):
- csn1 (COP9/signalosome complex subunit Csn1): csn1delta (deletion, western blot used in manual assertion) PMID:16252005
- csn2 (COP9/signalosome complex subunit Csn2): csn2delta (deletion, western blot used in manual assertion) PMID:16252005
- csn5 (COP9/signalosome complex protease subunit Csn5): csn5delta (deletion, western blot used in manual assertion) PMID:16252005
- cul3 (cullin 3): cul3delta (deletion, western blot used in manual assertion) PMID:16252005
- cul4 (CLRC complex subunit, cullin 4): cul4delta (deletion, western blot used in manual assertion) PMID:16252005
- ddb1 (protein Ddb1): ddb1delta (deletion, western blot used in manual assertion) PMID:16252005
- egd2 (nascent polypeptide-associated complex alpha subunit Egd2): egd2delta (deletion, cell growth assay) PMID:17211518
- hsk1 (Dbf4(Dfp1)-dependent protein kinase Hsk1): hsk1-89 (amino_acid_mutation, Not assayed or wild type, Western blot assay) PMID:19422421
- mga2 (IPT/TIG ankyrin repeat-containing transcription regulator): mga2delta (deletion, Western blot assay) PMID:28202541
- pxd1 (protein Pdx1): pxd1(1-73) (partial_amino_acid_deletion, Not assayed or wild type, microscopy) PMID:32692737
- skp1 (SCF ubiquitin ligase complex subunit Skp1): skp1+ (wild_type, Knockdown, western blot used in manual assertion) PMID:16252005
- swi1 (replication fork protection complex subunit Swi1): swi1delta (deletion, Western blot assay) PMID:19422421
- swi3 (replication fork protection complex subunit Swi3): swi3delta (deletion, Western blot assay) PMID:19422421
- ubr11 (ubiquitin-protein ligase E3 Ubr11): ubr11delta (deletion, Western blot assay) PMID:22017871

Further genes annotated to more specific terms (33):
yps1, tor1, pop1, rad3, xpa1, rad9, sty1, sxa1, rad8, rhp18, cds1, sre2, rad13, cdc48, rad17, cpy1, gsk3, krp1, dsc2, rbd2, hst4, sck2, kex1, pcn1, pgp1,
slx8, uve1, rad1, dpp2, mcm4, cdt1, sxa2, ste24

Phenotype: normal protein degradation during vegetative growth
A cellular process phenotype observed in the vegetative growth phase of the life cycle in which protein degradation is normal (i.e. indistinguishable from wild type). Protein degradation, also known as protein catabolism, is any metabolic process that results in the destruction of the native, active configuration of a protein, with or without the hydrolysis of peptide bonds.
Identifier: FYPO:0002800
Synonyms: normal protein breakdown during vegetative growth; normal protein catabolic process during vegetative growth; normal protein catabolism during vegetative growth
Parent terms: is a normal metabolic process during vegetative growth; is a normal protein degradation
Child terms with annotated genes: normal protein processing during vegetative growth (19); normal protein degradation during cellular response to UV (11); normal protein degradation during cellular response to methyl methanesulfonate (5)
